smoothelin
Homo sapiens, Harmonizome dataset GeneRIF Biological Term Annotations

Set type: biological term
Association: gene-biological term associations from literature-supported statements describing functions of genes
Measurement: association by literature curation

Genes (9):
ALPP, COL4A5, VIM, SMTN, DES, ACTA2, SPP1, MYH2, CALD1
